SH4 SKIN
Homo sapiens, Enrichr library Cancer Cell Line Encyclopedia

Set type: genes highly expressed in a cancer cell line relative to other lines
Resource: https://portals.broadinstitute.org/ccle/home

Genes (147):
- A2M (alpha-2-macroglobulin)
- ABCB5 (ATP binding cassette subfamily B member 5)
- ABCG5 (ATP binding cassette subfamily G member 5)
- ACOT12 (acyl-CoA thioesterase 12)
- ACP5 (acid phosphatase 5, tartrate resistant)
- ANKRD30B (ankyrin repeat domain 30B)
- ANKRD54 (ankyrin repeat domain 54)
- ANKS1A (ankyrin repeat and sterile alpha motif domain containing 1A)
- ANO4 (anoctamin 4)
- APOLD1 (apolipoprotein L domain containing 1)
- ARMC9 (armadillo repeat containing 9)
- ARSG (arylsulfatase G)
- ART3 (ADP-ribosyltransferase 3 (inactive))
- ATP6V1C1 (ATPase H+ transporting V1 subunit C1)
- BCAS3 (BCAS3 microtubule associated cell migration factor)
- BEST1 (bestrophin 1)
- BIRC7 (baculoviral IAP repeat containing 7)
- C10orf90 (chromosome 10 open reading frame 90)
- C1QTNF3 (C1q and TNF related 3)
- CAPN3 (calpain 3)
- CCDC140 (CCDC140 long non-coding RNA)
- CDH19 (cadherin 19)
- CHL1 (cell adhesion molecule L1 like)
- CITED1 (Cbp/p300 interacting transactivator with ED-rich tail 1)
- COL9A3 (collagen type IX alpha 3 chain)
- CPA2 (carboxypeptidase A2)
- CPB2 (carboxypeptidase B2)
- CPN1 (carboxypeptidase N subunit 1)
- CPXM2 (carboxypeptidase X, M14 family member 2)
- CYGB (cytoglobin)
- CYP27A1 (cytochrome P450 family 27 subfamily A member 1)
- DAAM2 (dishevelled associated activator of morphogenesis 2)
- DBNDD1 (dysbindin domain containing 1)
- DTWD2 (DTW motif tRNA-uridine aminocarboxypropyltransferase 2)
- EDNRB (endothelin receptor type B)
- EFCAB13 (EF-hand calcium binding domain 13)
- EN2 (engrailed homeobox 2)
- ETV3 (ETS variant transcription factor 3)
- FAM167B (family with sequence similarity 167 member B)
- FCER1G (Fc epsilon receptor Ig)
- FGFBP2 (fibroblast growth factor binding protein 2)
- FKBP1A (FKBP prolyl isomerase 1A)
- FLJ16779 (uncharacterized LOC100192386)
- FMN1 (formin 1)
- GAPDHS (glyceraldehyde-3-phosphate dehydrogenase, spermatogenic)
- GJB1 (gap junction protein beta 1)
- GOLGA7B (golgin A7 family member B)
- GPM6B (glycoprotein M6B)
- GPR143 (G protein-coupled receptor 143)
- GYG2 (glycogenin 2)
- H1-9P (H1.9 linker histone, pseudogene)
- H4C8 (H4 clustered histone 8)
- HDAC8 (histone deacetylase 8)
- HMG20B (high mobility group 20B)
- HMGXB3 (HMG-box containing 3)
- HOXD1 (homeobox D1)
- HS1BP3 (HCLS1 binding protein 3)
- HSPB2 (heat shock protein family B (small) member 2)
- HTN1 (histatin 1)
- HTR2B (5-hydroxytryptamine receptor 2B)
- IDI2-AS1 (IDI2 antisense RNA 1)
- IL1RAPL1 (interleukin 1 receptor accessory protein like 1)
- IL36B (interleukin 36 beta)
- INPP5F (inositol polyphosphate-5-phosphatase F)
- ITGA10 (integrin subunit alpha 10)
- ITGB3 (integrin subunit beta 3)
- KCNN2 (potassium calcium-activated channel subfamily N member 2)
- KRTAP7-1 (keratin associated protein 7-1)
- LINC00326 (long independently transcribed non-coding RNA 326)
- LINC00518 (long independently transcribed non-coding RNA 518)
- LINC00520 (long independently transcribed non-coding RNA 520)
- LOC100129960
- LOC100505498 (uncharacterized LOC100505498)
- LOC100506174
- LOC100506267
- LOC100507025
- LOC100507039
- LOC100507642
- LOC285000
- LOC285401
- LOC340037
- LOC401022
- LOC641518
- LOC645591
- LOXL3 (lysyl oxidase like 3)
- MAD2L1BP (MAD2L1 binding protein)
- MBLAC2 (metallo-beta-lactamase domain containing 2)
- METTL9 (methyltransferase 9, His-X-His N1(pi)-histidine)
- MFSD12 (major facilitator superfamily domain containing 12)
- MGC16025
- MIMS1 (mitochondrial inner membrane structural 1)
- MITF (melanocyte inducing transcription factor)
- MLANA (melan-A)
- MLIP (muscular LMNA interacting protein)
- MMP8 (matrix metallopeptidase 8)
- MUC7 (mucin 7, secreted)
- MYOZ2 (myozenin 2)
- NR4A1 (nuclear receptor subfamily 4 group A member 1)
- NR4A3 (nuclear receptor subfamily 4 group A member 3)
- PFKFB4 (6-phosphofructo-2-kinase/fructose-2,6-biphosphatase 4)
- PGK1 (phosphoglycerate kinase 1)
- PLN (phospholamban)
- PLP1 (proteolipid protein 1)
- PMEL (premelanosome protein)
- PMP2 (peripheral myelin protein 2)
- PPFIA4 (PPFI scaffold protein A4)
- PYGB (glycogen phosphorylase B)
- RGS1 (regulator of G protein signaling 1)
- RHOQ (ras homolog family member Q)
- RNF14 (ring finger protein 14)
- ROPN1 (rhophilin associated tail protein 1)
- RSPH9 (radial spoke head component 9)
- S100A1 (S100 calcium binding protein A1)
- S100B (S100 calcium binding protein B)
- SH3TC2 (SH3 domain and tetratricopeptide repeats 2)
- SHROOM4 (shroom family member 4)
- SLAMF7 (SLAM family member 7)
- SLAMF9 (SLAM family member 9)
- SLC16A6 (solute carrier family 16 member 6)
- SLC23A2 (solute carrier family 23 member 2)
- SLC45A2 (solute carrier family 45 member 2)
- SLC7A8 (solute carrier family 7 member 8)
- SLCO5A1 (solute carrier organic anion transporter family member 5A1)
- SNED1 (sushi, nidogen and EGF like domains 1)
- SOX10 (SRY-box transcription factor 10)
- SPATS1 (spermatogenesis associated serine rich 1)
- SPMAP1 (sperm microtubule associated protein 1)
- SSH1 (slingshot protein phosphatase 1)
- ST3GAL4 (ST3 beta-galactoside alpha-2,3-sialyltransferase 4)
- ST8SIA1 (ST8 alpha-N-acetyl-neuraminide alpha-2,8-sialyltransferase 1)
- TAB3 (TGF-beta activated kinase 1 (MAP3K7) binding protein 3)
- TBC1D16 (TBC1 domain family member 16)
- TBC1D7 (TBC1 domain family member 7)
- TEX41 (testis expressed 41)
- TMEM67 (transmembrane protein 67)
- TREM1 (triggering receptor expressed on myeloid cells 1)
- TRIM51 (tripartite motif-containing 51)
- TRIM63 (tripartite motif containing 63)
- TYR (tyrosinase)
- TYRP1 (tyrosinase related protein 1)
- UCN2 (urocortin 2)
- WDR91 (WD repeat domain 91)
- WFDC1 (WAP four-disulfide core domain 1)
- WIPF3 (WAS/WASL interacting protein family member 3)
- XYLB (xylulokinase)
- ZNF114 (zinc finger protein 114)
- ZNF697 (zinc finger protein 697)
